Organism: Homo sapiens
Source: miEAA, miRTarBase mature

microRNAs (11):
hsa-miR-16-2-3p hsa-miR-195-3p hsa-miR-23a-3p hsa-miR-23b-3p hsa-miR-3672 hsa-miR-4690-3p hsa-miR-4786-5p hsa-miR-5583-3p hsa-miR-5685 hsa-miR-6864-3p hsa-miR-769-5p

microRNA set: CD302
